Pathway: Huntington's disease pathway
Species: Rattus norvegicus
Database: Rat Genome Database Pathway Ontology annotations
Description: An autosomal dominant neurodegenerative disease manifesting in movement, cognitive and psychiatric disorders caused by the abnormal expansion of a polyglutamine (polyQ) stretch in the Huntingtin (HTT) protein. It mostly affects the caudate-putamen striatal neurons. Other areas are also affected and undergo a size reduction. HTT is thought to be involved in several cellular pathways. Its functions are overcome by the mutant protein mHTT.
Identifier: PW:0000017
Synonyms: HD pathway; Huntington's chorea pathway; Huntington disease pathway
Parent terms: is a polyglutamine repeat pathway
Evidence codes: IEA electronic annotation; ISO sequence orthology

Genes annotated directly (8):
- Tug1 (taurine up-regulated 1): ISO PMID:22202438
- Htt (huntingtin): IEA from KEGG; ISO PMID:21163446; ISO PMID:26938440
- Meg3 (maternally expressed 3): ISO PMID:22202438
- Mir448 (microRNA 448): ISO PMID:21035445
- Syne3 (spectrin repeat containing, nuclear envelope family member 3): ISO PMID:22202438
- Mir132 (microRNA 132): ISO PMID:21035445
- Mir22 (microRNA 22): ISO PMID:21035445
- Mir222 (microRNA 222): ISO PMID:21035445

Genes annotated directly: IEA from KEGG (170):
Ndufa7, Ndufv1, Cyc1, Atp5mc3, Ucp1, Polr2b, Sp1, Crebbp, Plcb2, Atp5f1b, Ndufb3, Cox8c, Ppid, Hap1, Ndufv2, Bdnf, Ndufa2, Itpr1, Ift57, Ndufb4, Grm1, Tp53, Ndufs1, Plcb1, Cox7c,
Cox8a, Ndufs5, Ndufb4l3, Cox6b2, Polr2c, Ndufa6, Ndufa1, Cltb, Ap2m1, Ndufab1, Atp5f1c, Cox5a, Sdhb, Dctn1, Ndufb2, Ndufa13-ps1, Ndufs2, Atp5pf, Ndufa11, Atp5po, Polr2i, Polr2e, Hdac2, Atp5pb, Dnal4,
Sod1, Ndufa9, Hdac1l, Atp5f1e, Gpx1, Cox5b, Slc25a5, Vdac2, Plcb4, Cox4i2, Ndufs6-ps1, Ndufa10l1, Ndufs3, Cox7b, Ndufb11, Hdac1, Cox7a2l, Vdac3, Ppidl1, Slc25a5-ps11, Cox6b1, Ndufs8, Dnai1, Ndufb8, Polr2g,
Dnal4-ps1, Atp5mc1l2, Ndufb6, Creb3l2, Vdac1, Polr2l, Polr2a, Sdhc, Ndufa5, Cox7a2-ps2, Dnah2, Ndufb9, Uqcrfs1, Tbpl2, Plcb3, Polr2f, Hip1, Ndufs7, Ap2s1, Apaf1, Grin1, Tbp, Polr2h, Polr2j, Dnah1,
Ndufb5, Clta, Ndufa10, Nrf1, Cox7a2, Gnaq, Casp8, Uqcrc2, Dctn4, Dnai2, Ap2a2, Dlg4, Sdhd, Cox8b, Bbc3, Dnah3, Dctn2, Ndufv3, Cox6a2, Uqcrh, Bax, Grm5, Ndufa8, Rest, Creb3l1,
Creb3l4, Cycs, Atp5f1a, Grin2b, Ndufb7, Cltc, Uqcrq, Casp3, Dnal1, Ndufb4l1, Slc25a31, Dnali1, Atp5pd, Cox4i1, Ppargc1a, Atp5f1d, Slc25a4, Ndufb10, Ndufs4, Polr2d, Sin3a, Casp9, Cox6a1, Sdha, Atp5hl1,
Pparg, Atp5mc2, Tbpl1, Ap2a1, Atp5mc1, Coxfa4, Uqcrb, Cyct, Ndufa12, Ep300, Ndufc2, Uqcrc1, Cox6c, Ap2b1, Ndufa3, Tfam, Tgm2, Creb1, Creb3l3, Sod2
